SAFB
Homo sapiens, Harmonizome dataset NURSA Protein-Protein Interactions

scaffold attachment factor B. This gene encodes a DNA-binding protein which has high specificity for scaffold or matrix attachment region DNA elements (S/MAR DNA). This protein is thought to be involved in attaching the base of chromatin loops to the nuclear matrix but there is conflicting evidence as to whether this protein is a component of chromatin or a nuclear matrix protein. Scaffold attachment factors are a specific subset of nuclear matrix proteins (NMP) that specifically bind to S/MAR. The encoded protein is thought to serve as a molecular base to assemble a 'transcriptosome complex' in the vicinity of actively transcribed genes. It is involved in the regulation of heat shock protein 27 transcription, can act as an estrogen receptor co-repressor and is a candidate for breast tumorigenesis. This gene is arranged head-to-head with a similar gene whose product has the same functions. Multiple transcript variants encoding different isoforms have been found for this gene.[provided by RefSeq, Jan 2011] (NCBI Entrez Gene Database, 6294)

Link: http://www.ncbi.nlm.nih.gov/gene/6294
Set type: interacting protein
Association: protein-protein associations by co-occurrence of proteins in complexes recovered using IP-MS
Measurement: protein complex by immuno-precipitation followed by mass spectrometry

Genes (1):
SAFB2
